Organism: Mus musculus
Source: MSigDB 2026.2.Mm, GO cellular component

Members (750):
Atp6v1g2, Rictor, Ambra1, Atp13a2, Trp53inp2, Atp10b, Treml4, Sh3glb1, Ctsm, Lrrk2, Napsa, Seh1l, Tsc2, Rps6kc1, Tab2, Klc2, H2-DMb1, Dnm1l, Smurf2, Bloc1s2, Ctsb, Acp4, Pik3r4, Glmp, Atp6v1g1,
Pla2g5, Tm4sf5, Rragb, Fth1, Kcnq1, Tpp1, Trpv3, Grn, H2-Q7, Acp5, Fnip1, Arsg, Gimap5, H2-Q4, Rab14, Defa21, Snap23, Mapk15, Ctsj, Tnfaip3, Lamtor5, Ap5z1, Ank2, Calr, Atp6v0a1,
Marchf2, Mios, Tmem203, Hck, Tbc1d25, Tlr7, H2-Q10, Vamp8, Cltc, Ctsh, Pikfyve, Fnip2, Ifnar1, Pofut3, Jmy, Gabarap, Peg3, Clcn7, Gpc3, Slc36a1, Slco2a1, Chmp2a, Acr, Dram2, Ctsa,
Akr1b7, Chmp2b, Mcrs1, Tmbim1, Dnase2a, Slc11a1, Atp6v0e2, Defa20, Arsk, Dapk2, Mfsd1, Lamtor1, Akr1b1, Slc3a1, Cdc42, Serpinb1c, Mroh1, H2-DMb2, Epdr1, Slc17a9, Bloc1s1, Hyal4, Ctsg, Arl8a, Vps4a,
Vps16, H2-K1, Wdr83, Rilp, Naga, Minar2, Chmp7, Mcoln2, Ctsl, Snx2, Tmem79, Pla2g15, Slc9b2, Snx6, Znrf2, Cyb561a3, Mmd, Ttc3, Spg11, Gfap, Idua, Atg14, Has2, Tex264, Rogdi,
Ubqln2, Il4i1, Grin2b, Slc39a14, Rnaset2b, Rptor, Sar1a, Marchf9, Dbndd2, Ifi30, Lamtor4, Arf1, Eva1a, Calr4, Anxa2, Rragc, H2-M10.4, Neu1, Tmem138, Psen1, Slc30a4, Slc30a3, Ctsf, Nos1, Slc66a1,
Entpd4, Rab8a, Chit1, Atp6v0d2, Plbd2, Slc36a2, Gzmc, Plaat1, Abcb9, Trip10, Mt1, Vps39, Pfpl, Mapkap1, BC051665, Tmem9, Tmem175, Bri3, Slc35d3, Tial1, Dnase2b, Tax1bp1, Wdr81, Anxa6, Ap5s1,
Ifitm2, Tbc1d14, Gpr155, Ap1g1, Tm6sf1, Rab9, Tmem230, Mst1r, H2-Eb1, Gramd1a, Mefv, Mcoln1, Gga3, Manba, Gpr137b, Tmem63b, Ankrd27, Borcs5, Tmem199, Spaar, Syt11, Atp6v1a, Calcoco2, Unc93b1, Meak7,
Atp6v0d1, Ctsk, Defa35, Cxcr2, Asah1, Washc1, Slc46a3, Fgfr3, Rab39, H2-D1, Dmxl1, Gpr137c, Rab30, Tmem163, Lipa, Rap2a, Cd34, Slc17a5, Epg5, Pla2g10, Tmem44, Arsa, Pik3c3, Rnase6, Plekhf1,
Slc15a4, Tmem150c, Wdr48, Tmem59, Prss16, Ocln, Plaat3, Wwox, Uba1, Slc7a5, Slc3a2, Col6a1, Atp6v1c2, Pcyox1, Siglecf, Lyst, Tecpr1, H2-M10.1, Wipi1, Cts8, Cd164, Irgq, Abcd4, Slc36a3, Rab12,
Cts3, Clcn4, Pgap6, Rab7, Rab27a, Chmp4b, Defa22, Atp6v1f, Anxa1, Ada, Cd68, Smurf1, Akr1b8, Vac14, Ctbs, Hyal2, Rab2b, Cpq, Pla2g4e, Doc2a, Osbpl10, Sorl1, Rab29, Tmem106a, Ncstn,
Trp53inp1, Chmp5, Ywhab, Slc22a17, Scarb2, Defa38, Serpinb1a, Rnaset2a, Tmem63c, Bbc3, Sphk2, Gzmg, Stx4a, Marchf1, Vps36, Atp6v1c1, Nprl2, Rab24, Atp6v1g3, Ap1m1, Gnptg, Htt, Cd63, Plekhm2, Elapor1,
Itfg2, Wdr24, H2-Eb2, Znrf1, Neu3, Lamp1, Mfsd12, Ffar4, Zfyve1, Il1b, Vti1b, Irgm1, Abca5, Fig4, Gzme, Map1lc3a, Sesn2, Chid1, Gimap3, Gpr143, Pld3, Hap1, Tmem9b, Pcsk9, Rubcnl,
Smpd1, Lamtor2, Clcn6, Gabarapl2, Slc11a2, Lrba, Rmc1, Lamp5, Nppa, Fuca1, Unc13d, Bace1, Kif2a, Slc26a11, Hps4, Kics2, Ostm1, Slc35f6, Neu4, Spaca3, Rnf183, Litaf, Dpp7, Atp6v0c, Prdx6b,
Hyal3, Mlc1, Snx16, Nprl3, Hexa, Clta, Gzmb, Arf5, Flcn, Ap1s1, Hexb, Tmem63a, Slc30a10, Ctsll3, Kcmf1, Lrrc8a, 4930486L24Rik, Ace, Lamp2, Mfsd8, Cst7, Wipi2, Slc49a4, Slc39a8, Man2b2,
H2-Ab1, Lamp3, Chmp4c, Sbf2, Ap1b1, Tmem192, Rnf167, Ctsd, Cd1d1, Prf1, Thbd, Vps41, Adam8, Ctns, Ulk2, Ank3, Srpx, H2-Q2, Neu2, Wdr45b, Clec16a, Ldlr, Sftpb, Pip4k2c, H2-Ea,
Spag9, Rufy4, Rab3gap2, Atg4b, Atp6ap1, Mtmr2, Defa41, Vps13a, Tm4sf19, Capn2, Gns, Ifitm7, Zc3hav1, Prcp, Zp3r, Dtx3l, Chmp1a, Mfsd2a, H2-Q1, Nkg7, Slc7a14, Atp6ap2, Prtn3, Tmem97, Atp6v1b1,
Wdr59, Cit, Gba1, Osbpl9, Vamp2, Rasef, Atg12, Insr, Clcn3, Trim21, Arl8b, Osbpl7, Osbpl11, Ifitm6, Hpse, H2-DMa, Tmem74, Ncoa4, Ulk1, Sod1, Wdfy3, Syt7, Slc29a3, Gla, Slc31a2,
H2-T23, Abcb6, Gusb, Atp6v0a4, Tpcn2, Chmp3, Clcn5, Stx17, Atp1b1, Nrbf2, Laptm4a, Ppt2, Mtor, Sec13, Mpeg1, Sting1, Gzmf, Stx7, Snap29, Ticam1, Ear14, Defa39, Cylc1, Traf3ip3, Hyal1,
Sqstm1, Rnf13, Ctss, Irgm2, Ccdc115, Rab44, Sort1, Chmp6, Ctsc, Tlr9, Vps26a, Itm2c, Pld4, Ids, B2m, Gpr137, Trim17, Sppl2b, Fnbp1, Snrnp70, Tinagl1, Oca2, Ulk3, Atp6v1b2, Tfrc,
H2-Q6, Atp6v0a2, Cubn, H2-M2, Cd300ld3, Ap5m1, Rab38, Ube2a, Arrdc3, Cln3, Rnf152, Siae, Vti1a, Tfe3, Mpo, Chmp1b, Arsb, Kxd1, Ctsz, Abca3, Gm2a, AY761185, Slc48a1, Tpsab1, Npc1,
Sppl2c, Vps35, Trim23, Litafd, Pip4p2, Vopp1, Rab23, Lgmn, Ppt1, Hspa8, Rb1cc1, Clnk, Mreg, Atxn3, Lars1, Arf6, Plbd1, Atg9b, Tpcn1, Atg5, Vps11, Cts7, Tmem165, Cxcr4, Pld1,
Atg16l1, Glb1, Borcs6, Galns, Trim29, Vps18, Slc12a9, Slc7a11, Shkbp1, Naaa, Abca2, Tbc1d17, Hgs, Pde1c, Laptm4b, Mst1, Mitf, Abcd1, Vma21, Tsc1, Ap1s2, Stxbp2, Pip4p1, Tmem25, Rab9b,
Tmem106b, Ctso, Marchf8, Map1lc3b, Atg9a, Dram1, Creg1, Optn, Clec10a, Sar1b, Atp6v1d, Hps6, Svip, Rab10, Slc2a6, C9orf72, Ctsr, Gabarapl1, Tbc1d5, Prkcd, Rnf19b, Tmem45b, Atp6v1e1, Psap, Kcnk6,
M6pr, Tasl, Pip4k2b, Fyco1, Lmbrd1, Anxa11, Lamtor3, Mgl2, Stx8, Pip4k2a, Srgn, Fasl, Dld, Tm9sf1, Vmp1, Arhgef7, Slc38a9, Spaca7, Ctsw, Rubcn, Ifitm3, Gzmd, Sidt2, Galc, Mcoln3,
Vps13c, Stx3, P2rx4, Slc30a2, Snapin, Rufy3, Atp6v1e2, Borcs8, Plekhm1, Hgsnat, Szt2, Calcrl, Pdgfrb, Deptor, Abhd6, Ubqln1, Bcl10, Atraid, Naglu, Borcs7, Rab7b, Capn1, Psen2, Klhl22, Rab3a,
H2-M10.2, Rab39b, Rnasek, Zfyve26, Spns1, Ggh, Gnptab, Aga, Man2b1, Myo5a, Serpinb1b, Slc37a3, Marchf3, Gaa, Snx14, Depdc5, Nsg1, Mlst8, Elane, Cts6, Rpn2, Kif5b, Nsg2, Psapl1, H2-Ob,
Becn1, Sppl2a, App, Tnfaip8l2, Fcmr, Slc15a3, Crhbp, Tmem150b, Rragd, Vps33b, Atg7, Cln5, Prkd1, Uvrag, Laptm5, Ubxn6, Spata31, Ocrl, Ubqln4, Atg13, Prss57, Ramp3, Slc45a1, Ccz1, Kptn,
Trpm2, Ykt6, Snx1, Atp6v0b, Scarb1, Sgsh, Aup1, Acp3, Vps33a, Ftl1, Prmt1, Cryab, Ifitm1, Tbc1d7, Prdx6, Npc2, Rheb, Gzma, Slc38a7, Gzmn, Rraga, Ap1s3, Tfeb, Vps13b, H2-Aa,
Slc36a4, Sult1c2, Cdip1, Src, Vamp9, Acp2, Tspan1, Atp1a1, Akr1b10, Tbc1d12, Myo7a, Atp6v1h, Hsp90ab1, Ctsq, Cd74, Atp6v0e, H2-M3, Igtp, Trim32, Sidt1, Nbr1, Tcirg1, Lrrc8e, H2-Oa, Rab2a

Gene list: GOCC_VACUOLE
vacuole
Exact source: GO:0005773
